3 Methylcrotonyl-CoA carboxylase 1 deficiency
Homo sapiens, Enrichr library Rare Diseases AutoRIF Gene Lists

Set type: genes associated with a disease
Resource: https://amp.pharm.mssm.edu/geneshot/

Genes (9):
- GAN (gigaxonin)
- C2 (complement C2)
- MCCC1 (methylcrotonyl-CoA carboxylase subunit 1)
- MCC (MCC regulator of Wnt signaling pathway)
- MCCC2 (methylcrotonyl-CoA carboxylase subunit 2)
- IDS (iduronate 2-sulfatase)
- GCDH (glutaryl-CoA dehydrogenase)
- ACADVL (acyl-CoA dehydrogenase very long chain)
- C5 (complement C5)
